Organism: Bos taurus
Source: Gene Ontology annotations
Aspect: molecular function
Evidence codes: IBA biological aspect of ancestor; IEA electronic annotation

Genes annotated directly (2):
- CBX4 (chromobox 4): enables, IBA; IEA
- USPL1 (ubiquitin specific peptidase like 1): enables, IEA; IBA

Genes annotated directly: enables, IEA (5):
A0AAF6DM04, HABP4, PML, TDG, USP25

Further genes annotated to more specific terms (2):
RNF111, SIMC1

GO term: SUMO binding
Binding to the small ubiquitin-like protein SUMO.
Identifier: GO:0032183
Parent terms: is a ubiquitin-like protein binding
Child terms with annotated genes: SUMO polymer binding (2)
